BCL10 (BCL10 immune signaling adaptor)
Homo sapiens, TransmiR v3, ChIP-seq

Level 1: binding at a predicted promoter (1):
hsa-mir-8089
